Organism: Homo sapiens
Source: Enrichr library PFOCR Pathways 2023
Set type: genes read from a pathway figure of a published paper
Resource: https://pfocr.wikipathways.org/

Genes (10):
GMPS, PNP2, PNP, ADSS2, ADA, GMPR, ADO, GDA, APRT, ADSL

Gene list: PMC7068213 F1
Study: PMC7068213
